Organism: Xenopus tropicalis
Source: Gene Ontology annotations
Aspect: molecular function
Evidence codes: IBA biological aspect of ancestor

Genes annotated directly (1):
- mocs3 (molybdenum cofactor synthesis 3): enables, IBA

GO term: URM1 activating enzyme activity
Catalysis of the activation of the small ubiquitin-related modifier URM1, through the formation of an ATP-dependent high-energy thiolester bond.
Identifier: GO:0042292
Parent terms: is a ubiquitin-like modifier activating enzyme activity
